# DIETHYLSTILBESTROL

Organism: Homo sapiens
Source: Harmonizome dataset DGIdb Drug Targets 2026
Set type: drug
Association: protein-drug associations by data aggregation and curation
Measurement: association by data aggregation

Genes (30):
- WNT7A (Wnt family member 7A)
- PTGES3 (prostaglandin E synthase 3)
- ESRRB (estrogen related receptor beta)
- AMH (anti-Mullerian hormone)
- LPO (lactoperoxidase)
- ESRRG (estrogen related receptor gamma)
- NPPC (natriuretic peptide C)
- CP (ceruloplasmin)
- E2F1 (E2F transcription factor 1)
- DNMT1 (DNA methyltransferase 1)
- NR1I2 (nuclear receptor subfamily 1 group I member 2)
- SLC5A7 (solute carrier family 5 member 7)
- ESR1 (estrogen receptor 1)
- MYC (MYC proto-oncogene, bHLH transcription factor)
- BCL2 (BCL2 apoptosis regulator)
- HRAS (HRas proto-oncogene, GTPase)
- BDNF (brain derived neurotrophic factor)
- NR1H4 (nuclear receptor subfamily 1 group H member 4)
- ESR2 (estrogen receptor 2)
- ERBB2 (erb-b2 receptor tyrosine kinase 2)
- RORC (RAR related orphan receptor C)
- CYP2C9 (cytochrome P450 family 2 subfamily C member 9)
- TP53 (tumor protein p53)
- CYP2C19 (cytochrome P450 family 2 subfamily C member 19)
- CYP1A2 (cytochrome P450 family 1 subfamily A member 2)
- CYP2D6 (cytochrome P450 family 2 subfamily D member 6 (gene/pseudogene))
- CYP3A4 (cytochrome P450 family 3 subfamily A member 4)
- GMNN (geminin DNA replication inhibitor)
- NFE2L2 (NFE2 like bZIP transcription factor 2)
- AR (androgen receptor)

Link: https://dgidb.org/results?searchType=drug&searchTerms=DIETHYLSTILBESTROL
